telomere maintenance via telomerase (GO:0007004)
Rattus norvegicus, miEAA, GO Annotations indirect mature

microRNAs (1):
- rno-miR-1-3p
